# ABarapaapp

Organism: Caenorhabditis elegans
Source: WormBase anatomy annotations

embryonic cell

Genes expressed here (7):
- rad-54.L2 (Helicase ARIP4;Helicase ATP-binding domain-containing protein): WBPaper00040986
- dhhc-10 (Palmitoyltransferase): WBPaper00040986
- pha-4 (Defective pharyngeal development protein 4): WBPaper00031983
- eor-1 (C2H2-type domain-containing protein;Zinc finger protein): WBPaper00040986
- hcp-3 (Histone H3-like centromeric protein hcp-3): uncertain, WBPaper00005281
- egl-18 (Putative transcription factor egl-18): WBPaper00004833
- elt-6 (Transcription factor elt-6): WBPaper00004833

Identifier: WBbt:0006377
Parent terms: is a embryonic cell
